Phenotype: Clinodactyly of the 3rd finger
Species: Homo sapiens
Database: Human Phenotype Ontology gene annotations
Identifier: HP:0040024
Parent terms: is a Deviation of the 3rd finger; is a Finger clinodactyly

Genes with this phenotype in their diseases (7):
- RTL1 (retrotransposon Gag like 1): Kagami-Ogata syndrome due to paternal uniparental disomy of chromosome 14 (ORPHA:96334, occasional)
- PKDCC (protein kinase domain containing, cytoplasmic): rhizomelic limb shortening with dysmorphic features (OMIM:618821, 1/2)
- MEG3 (maternally expressed 3): Kagami-Ogata syndrome due to paternal uniparental disomy of chromosome 14 (ORPHA:96334, occasional)
- DLK1 (delta like non-canonical Notch ligand 1): Kagami-Ogata syndrome due to paternal uniparental disomy of chromosome 14 (ORPHA:96334, occasional)
- PIK3CD (phosphatidylinositol-4,5-bisphosphate 3-kinase catalytic subunit delta): Combined immunodeficiency with facio-oculo-skeletal anomalies (ORPHA:221139, frequent)
- ERI1 (exoribonuclease 1): spondyloepimetaphyseal dysplasia, Guo-Campeau type (OMIM:620663, 1/1)
- KNSTRN (kinetochore localized astrin (SPAG5) binding protein): Combined immunodeficiency with facio-oculo-skeletal anomalies (ORPHA:221139, frequent)
